# regulation of translation involved in cellular response to UV

Organism: Macaca mulatta
Source: Gene Ontology annotations
Aspect: biological process
Evidence codes: IEA electronic annotation

Any regulation of translation that is involved in cellular response to UV.

Genes annotated directly (1):
- RPL26 (ribosomal protein L26): involved in, IEA

Identifier: GO:1904803
Synonyms: regulation of protein anabolism involved in cellular response to UV; regulation of protein biosynthesis involved in cellular response to UV; regulation of protein formation involved in cellular response to UV; regulation of protein synthesis involved in cellular response to UV; regulation of translation involved in cellular response to ultraviolet light stimulus; regulation of translation involved in cellular response to ultraviolet radiation stimulus
Parent terms: is a regulation of translation; part of cellular response to UV
